Disease: retinitis pigmentosa 89
Species: Xenopus laevis
Database: Alliance of Genome Resources disease annotations
Description: A retinitis pigmentosa characterized by onset of retinitis pigmentosa in the first decade of life and additional features of ciliopathy that has material basis in heterozygous mutation in the KIF3B gene on chromosome 20q11.21.
Identifier: DOID:0112146
Synonyms: RP89
Parent terms: is a autosomal dominant disease; is a retinitis pigmentosa
Evidence codes: IEA electronic annotation

Associated genes (2):
- kif3b.L (kinesin family member 3B L homeolog): implicated via orthology, IEA based on KIF3B (Hsa)
- kif3b.S (kinesin family member 3B S homeolog): implicated via orthology, IEA based on KIF3B (Hsa)
